# U6 snRNA 3'-end binding (GO:0030629)

Organism: Homo sapiens
Source: miEAA, GO Annotations indirect mature

microRNAs (81):
hsa-miR-106a-5p hsa-miR-106b-5p hsa-miR-1178-3p hsa-miR-1231 hsa-miR-1260a hsa-miR-1260b hsa-miR-128-3p hsa-miR-155-5p hsa-miR-17-5p hsa-miR-188-3p hsa-miR-193b-3p hsa-miR-196a-5p hsa-miR-20a-5p hsa-miR-20b-5p hsa-miR-26b-5p hsa-miR-302a-3p hsa-miR-302b-3p hsa-miR-302c-3p hsa-miR-302d-3p hsa-miR-302e hsa-miR-3119 hsa-miR-3136-3p hsa-miR-3156-3p hsa-miR-3167 hsa-miR-3176
hsa-miR-3190-3p hsa-miR-3190-5p hsa-miR-329-3p hsa-miR-362-3p hsa-miR-3665 hsa-miR-3692-3p hsa-miR-372-3p hsa-miR-373-3p hsa-miR-3922-3p hsa-miR-3941 hsa-miR-423-3p hsa-miR-4433a-3p hsa-miR-4433b-3p hsa-miR-4436b-5p hsa-miR-4438 hsa-miR-4643 hsa-miR-4698 hsa-miR-4707-5p hsa-miR-4731-5p hsa-miR-4768-3p hsa-miR-4768-5p hsa-miR-512-3p hsa-miR-519d-3p hsa-miR-520a-3p hsa-miR-520b-3p
hsa-miR-520c-3p hsa-miR-520d-3p hsa-miR-520e-3p hsa-miR-520g-3p hsa-miR-520h hsa-miR-526b-3p hsa-miR-5587-3p hsa-miR-587 hsa-miR-603 hsa-miR-6077 hsa-miR-627-3p hsa-miR-6504-3p hsa-miR-6509-3p hsa-miR-654-3p hsa-miR-657 hsa-miR-675-3p hsa-miR-6763-3p hsa-miR-6777-3p hsa-miR-6807-5p hsa-miR-6809-3p hsa-miR-6833-3p hsa-miR-7-5p hsa-miR-7151-3p hsa-miR-7155-3p hsa-miR-8063
hsa-miR-8485 hsa-miR-876-5p hsa-miR-889-3p hsa-miR-92a-3p hsa-miR-93-5p hsa-miR-944
